Organism: Homo sapiens
Source: Probes & Drugs

Targets (12):
- AMPC: biochemical pActivity 4.05
- DDIT3 (DNA damage inducible transcript 3): biochemical pActivity 5.0
- FFP: biochemical pActivity 4.3
- HSP90AA1 (heat shock protein 90 alpha family class A member 1): biochemical pActivity 5.06
- HTT (huntingtin): biochemical pActivity 4.45
- MAPK1 (mitogen-activated protein kinase 1): biochemical pActivity 4.65
- MAPT (microtubule associated protein tau): biochemical pActivity 5.3
- PF3D7_1443900: biochemical pActivity 5.37
- RORC (RAR related orphan receptor C): biochemical pActivity 5.25
- TGR: biochemical pActivity 4.95
- TPR (translocated promoter region, nuclear basket protein): biochemical pActivity 4.83
- XBP1 (X-box binding protein 1): biochemical pActivity 5.0

Compound: SC66
